Compound: teniposide
Species: Homo sapiens
Database: DrugCentral

Targets (5):
- ABCC3 (ATP binding cassette subfamily C member 3): transporter
- ABCG2 (ATP binding cassette subfamily G member 2 (JR blood group)): transporter
- ABCB1 (ATP binding cassette subfamily B member 1): transporter
- TOP2A (DNA topoisomerase II alpha): inhibitor; mechanism of action; enzyme
- ABCC6 (ATP binding cassette subfamily C member 6): transporter
